Organism: Drosophila melanogaster
Source: Alliance of Genome Resources disease annotations
Evidence codes: IEA electronic annotation

Associated genes (1):
- stg1 (stargazin-like protein): implicated via orthology, IEA based on CACNG2 (Hsa)

Disease: autosomal dominant intellectual developmental disorder 10
An autosomal dominant intellectual developmental disorder that has material basis in an autosomal dominant mutation of the CACNG2 gene on chromosome 22q12.3.
Identifier: DOID:0070040
Synonyms: autosomal dominant mental retardation 10; autosomal dominant non-syndromic intellectual disability 10; CACNG2-RELATED CONDITION; INTELLECTUAL DISABILITY, AUTOSOMAL DOMINANT 10; MRD10
Parent terms: is a autosomal dominant intellectual developmental disorder
